POZIOTINIB
Homo sapiens, DGIdb

Targets (4):
- EGFR (epidermal growth factor receptor): inhibitor; ChEMBL, GuideToPharmacology, MyCancerGenomeClinicalTrial, OncoKB
- ERBB2 (erb-b2 receptor tyrosine kinase 2): inhibitor; ChEMBL, GuideToPharmacology, MyCancerGenomeClinicalTrial
- ERBB3 (erb-b2 receptor tyrosine kinase 3): inhibitor; ChEMBL, MyCancerGenomeClinicalTrial
- ERBB4 (erb-b2 receptor tyrosine kinase 4): inhibitor; ChEMBL, GuideToPharmacology, MyCancerGenomeClinicalTrial
